Organism: Homo sapiens
Source: ChEA3 tissue library, brain
Content: genes co-expressed with the factor in samples of this tissue

Co-expressed genes (300):
GAS7, SH3GL2, SLC12A5, ATP1A1, DIRAS2, GRAMD1B, CPLX2, ATP2B2, PRNP, KCNK1, KIAA0513, SNAP91, NPTX1, HTR5A, KCNJ9, CBX7, CPE, COBL, NDRG4, SNAP25, PPP3R1, RASGRF1, SPOCK2, ITPR1, CAMKK2,
PHYHIP, PTK2B, PPP1R16B, SIRPA, SPTB, TEF, GABBR1, SLC6A1, SYNGR1, ATP6V1G2, JADE2, CALN1, TPPP, DNM3, NIPAL3, MTURN, HPCAL4, PPP2R2C, SCN2B, IQSEC3, CNTNAP1, CLSTN1, GABRA1, SYN2, GABRG2,
ADAM22, TMEM151B, GABARAPL1, PPFIA4, GRIN2C, THRA, GABRD, SPOCK1, SLC6A17, MINK1, NFIX, NAP1L2, NCDN, ATP2B3, PACSIN1, ANKH, RAP1GAP2, ZNF365, RP5-1187M17.10, FAM131B, STX1B, KCND2, ALDOC, CAMK2B, ENO2,
SLC8A2, NDRG2, DNM1, STXBP1, IQSEC2, FAIM2, TOM1L2, OGDHL, MBNL2, HLF, MEF2D, NR1D2, PREPL, MAPK8IP3, DNAJC6, KCNA2, HR, CHGB, PLCXD3, ADAM11, SLC6A7, DLG4, LYNX1, IGIP, MICAL2,
NSF, OPCML, PSD3, SCAMP5, MCF2L, ATP1A2, ABTB1, NAPB, TUBB4A, RNF112, SYP, CKMT1B, CTSF, IDS, PI4KA, RPH3A, PRKCE, KNDC1, NXPH3, ZBTB4, NPTN, VSNL1, CLSTN3, SPTBN2, SEMA3G,
ITM2B, DKK3, ATP1A3, GABRB2, GLS, ATP2A2, SCN1B, PPM1H, DLGAP1, ARHGEF25, PPP2R5B, APBB1, MADD, RAP1GAP, CDH22, KCNC3, ABLIM1, FBXO41, TIAM1, CAMTA2, LANCL1, KCNC1, TNXB, MYRIP, DNAJB2,
TLE5, EFR3A, JPH4, RCAN2, NDFIP1, PSD2, GPR158, BCL2L2, RHOB, WSCD2, DMTN, EEF1A2, NCS1, KLC2, CLCN4, IQSEC1, BSN, KIF5A, ZFYVE28, CNTN1, SEPTIN8, KBTBD11, NRN1, SV2B, PITPNM3,
FGF1, SORL1, SLC60A1, MTSS2, LGI3, GNAO1, CADM2, EPDR1, ADORA1, CRY2, OGFRL1, MAP3K5, MICU3, NR3C2, ABCA2, GRM1, ARHGAP23, SNPH, HCN2, KCNA1, RNF11, CHN1, SYNPR, DAB2IP, GRK2,
YWHAH, SERINC1, GRM4, GOLGA7B, AK5, SOWAHA, DTNA, IPCEF1, ABLIM3, CAMK4, SPRYD3, PRUNE2, RTN3, KCTD2, RAPGEF5, ARFGEF3, CAMKK1, SLC17A7, BHLHE41, KCNAB2, WBP2, JPH3, TMCC2, DNAJC5, MGLL,
RAB11FIP4, LMTK1, PRKACB, NR1D1, NDRG1, TPCN1, GABRA6, AHCYL1, TLE2, KIFC2, UNC5A, CRYM, AGAP2, SRCIN1, PPP3CB, NDRG3, GRIN1, BRSK1, ACSL6, CA10, NAP1L3, SYT11, SEPTIN4, RBFOX1, FAM107A,
RUNDC3A, SV2A, DIRAS1, SCN4B, ARF3, FOXO4, CD99L2, FKBP8, RAB6B, CDC50A, PRKCZ, PKD1, CBLN3, SPOCK3, VXN, CHRD, SCRN1, SERPINI1, SPARCL1, CHN2, NRXN2, CAMK2A, NMNAT2, KCNQ5, CADM3,
DGKG, B4GAT1, MAP4, RIMS3, PRKAR1B, NEURL1, SULT4A1, SYN1, IGSF8, PLCH2, REPS2, ATP1B2, AMIGO1, ITPK1, UNC13A, RTN1, ATP6V0A1, ADGRF5, KIF1A, PIP5K1C, KRT222, GPRASP1, RAB6A, CEP170B, CLVS2

Transcription factor: KLF9 (KLF transcription factor 9)
